Cell type: Fibroblasts, Gut
Species: Mus musculus
Database: singleCellBase
Subtypes: Proliferating fibroblasts
Papers: Single-cell transcriptome analysis identifies distinct cell types and niche signaling in a primary gastric organoid model
Tissue: Gut

Markers, PMID 30872643 (37):
- Col1a2 (collagen, type I, alpha 2)
- Eva1b (eva-1 homolog B)
- Bgn (biglycan)
- Pcolce (procollagen C-endopeptidase enhancer protein)
- Igfbp7 (insulin-like growth factor binding protein 7)
- Selenom (selenoprotein M)
- Mxra8 (matrix-remodelling associated 8)
- Fbln2 (fibulin 2)
- Serpinf1 (serine (or cysteine) peptidase inhibitor, clade F, member 1)
- Dcn (decorin)
- Col3a1 (collagen, type III, alpha 1)
- Mfap2 (microfibrillar-associated protein 2)
- Tceal9 (transcription elongation factor A like 9)
- Vim (vimentin)
- Cst3 (cystatin C)
- Atp11c (ATPase, class VI, type 11C)
- Loxl1 (lysyl oxidase-like 1)
- Cald1 (caldesmon 1)
- Cxcl12 (C-X-C motif chemokine ligand 12)
- Cpxm1 (carboxypeptidase X, M14 family member 1)
- Efemp2 (epidermal growth factor-containing fibulin-like extracellular matrix protein 2)
- Lgals1 (lectin, galactose binding, soluble 1)
- Id3 (inhibitor of DNA binding 3)
- Ctsz (cathepsin Z)
- Rcn3 (reticulocalbin 3, EF-hand calcium binding domain)
- Timp2 (tissue inhibitor of metalloproteinase 2)
- Sparc (secreted acidic cysteine rich glycoprotein)
- Col5a2 (collagen, type V, alpha 2)
- Nsg1 (neuron specific gene family member 1)
- Aebp1 (AE binding protein 1)
- Ctla2a (cytotoxic T lymphocyte-associated protein 2 alpha)
- Tceal8 (transcription elongation factor A (SII)-like 8)
- B2m (beta-2 microglobulin)
- Timp1 (tissue inhibitor of metalloproteinase 1)
- Serpinh1 (serine (or cysteine) peptidase inhibitor, clade H, member 1)
- Col1a1 (collagen, type I, alpha 1)
- Cd302 (CD302 antigen)

Markers, PMID 30872643 (35):
Ckap2, Pclaf, Cenpm, Smc2, Cdc20, Tuba1b, Ccnb1, Cenpw, Ccnb2, Selenoh, Lockd, Cdca8, Cks1b, Racgap1, Cdk1, Aurka, Knstrn, Pimreg, Pttg1, Cks2, Stmn1, Pbk, Cdca3, Tyr, Cenpf,
Lgals1, Tpx2, Spc24, Ube2t, Ccna2, Tubb5, Birc5, Cenpa, Ube2c, Spc25
